# ZNF234 (zinc finger protein 234)

Organism: Homo sapiens
Source: ChEA3, Enrichr query co-occurrence library
Content: the 300 genes that most often appear with the factor in gene lists submitted for enrichment analysis

Co-occurring genes (299):
EGR1, ZNF226, ZNF224, ZNF260, ZNF780B, ZNF223, ZNF227, ZNF155, ZNF284, ZNF45, ZNF573, NCOA3, LCOR, ZFP14, ZNF493, ZNF235, DDX17, ZNF585B, ZNF160, ZNF331, ZNF594, ZNF302, GNPDA1, ZNF221, ZNF83,
ZNF112, ZNF283, ZNF528, ZNF529, ZNF615, POLR1G, ZNF320, PDPK1, ZNF566, ZNF417, ZNF345, ZNF701, ZNF264, PIGU, SAMD9L, MELTF, ZNF222, LRIG1, SERPINB8, ZNF587, HOOK2, ZNF285, ZNF404, ZNF175, ZNF780A,
COLEC11, ZNF480, PXDN, FEM1C, ZNF549, HHAT, DDR2, POLR1B, ZNF585A, ZNF432, ZNF616, TP53INP1, AURKB, RNF141, ZNF189, ZNF606, DUSP5, ZNF180, ZNF253, ZNF773, ZNF470, MDM4, RIGI, ZNF420, ZNF550,
SP100, IFI44, RBM12B, DDIT4, XAF1, ZNF268, IFI44L, BAZ2B, PRKCSH, SOX4, ZNF397, ZNF440, ZNF776, ZNF567, EFNA2, HOOK1, JUN, CFLAR, TRAF3, BHLHE40, EDN1, ZNF383, POPDC1, APAF1, ZNF229,
KLF6, ITM2C, TMT1A, ZKSCAN1, ZNF91, ZNF350, ZNF793, ZNF43, ZNF28, KRCC1, CEMIP2, ZNF551, ZMYND8, ZNF577, ZNF419, ZFP30, IFIT3, ZNF562, ZNF33B, ZNF570, CHD6, ZFC3H1, ZFP62, ZNF649, ZNF329,
ZNF518A, SAMD9, HERC6, GLS2, SP110, TTC14, CADPS2, PCDHB16, KHDC4, ZNF700, ZNF845, NIBAN1, DBT, ID3, SLC2A3, SLFN5, ZNF37A, FANCA, AHNAK, ADNP, TRMT13, LPAR1, PDE4D, CELSR1, ZNF790,
GDF15, EDEM3, ATP2B4, THBS1, KMT2C, ATM, ASXL2, MX1, ZNF548, DDX60L, ZNF875, IFIH1, ZFP90, WSB1, AHR, TRIM38, IFIT2, ZNF607, ZNF621, ZNF117, ZNF808, CDK6, UBN2, PARP9, ZNF737,
ZNF300, NREP, ZNF347, FGFR1, ALKBH8, DDIT3, ENC1, ZNF84, ZNF571, ZNF429, ZNF613, TIPARP, TXNIP, CXCL10, ZNF12, ZNF514, ZNF766, ZNF233, ZNF527, ZNF148, PKN1, ULK2, FOS, LAMP3, BRWD1,
ARHGAP42, ZNF426, ZNF181, MACF1, DPYSL2, KLHL24, IFIT1, ZNF605, IFI16, GBP2, ANTXR2, ZFP82, ZNF546, TRIM52, TRPS1, SATB1, ZNF506, ZNF431, DHRS3, BIRC3, VPS13C, OGT, TNS3, DUSP12, ZNF248,
ZNF568, BPNT1, SLC7A11, PLEKHA1, SRCAP, ZNF382, ZNF557, ZNF485, CARD8, ZNF611, PLPPR3, MAP4K5, IL6R, ZNF239, ZNF254, ZNF829, ZNF708, CTDSP2, DST, ZBTB38, TENT5A, GDPD1, VCAN, MYC, RNF213,
IFI6, SOCS3, ATRX, WDR5B, IER3, RNF125, SLF2, ZNF280D, OAS1, FLNB, AP4E1, MGAM, GBP4, ARRDC3, PARP14, ZNF543, ZNF14, ZNF141, ZNF544, ZNF682, NFIB, MRPS12, SMIM29, VEGFA, ZNF471,
ZNF136, ZNF100, SYNE2, GADD45B, ZNF292, CHEK2, DMTF1, RASA2, MYB, PGF, LPP, ZNF772, VPS13B, STAT1, RGS2, FOSB, TAOK1, CCL2, MBTD1, LYST, F2R, LRATD2, JAK2, ERAP2
